r9 part of dorsal parvicellular reticular formation
Mus musculus (genes given as human orthologs), Harmonizome dataset Allen Brain Atlas Adult Mouse Brain Tissue Gene Expression Profiles

Set type: tissue
Association: gene-tissue associations by differential expression of gene across tissues
Measurement: gene expression by in situ hybridization

High expression (845):
SLC6A16, PIGT, CD46, TAAR9, ING1, WDR89, SH2D4A, F11, ADCY10, LCN10, RBIS, PHKG1, TBC1D5, STAB2, CIDEC, CBY2, ANGPTL6, CDCA4, SLC5A6, OR51I2, DEPDC7, PLXNB3, SAT2, ANKRD60, NUS1,
DHX37, CNDP2, LIG1, KLF1, MAP4K5, FGF20, OLFM4, NUDT15, UNC93A, TCEA3, LY6G6C, ATG14, IPMK, VSX2, CRISPLD2, TEFM, IFT74, SLC4A8, ADAMDEC1, MPP1, FAM111A, HELT, MOSPD3, SRP54, PNCK,
CLN8, CHRNB1, GPER1, USP5, DCP2, ZBTB7C, BICD1, ZFP3, GPX5, SRPRB, OLIG3, PCDHGB1, KLHL18, TLX1, TLR5, BHMT2, TPRKB, CTH, KDM5D, FAM217A, DYNLT2B, EME1, PSMF1, ZNF142, DCUN1D3,
USP31, MTDH, ATP6V0A1, MPHOSPH8, ANKRD61, EBAG9, KLHL29, ST8SIA4, SMU1, MSGN1, COQ3, PAX4, JADE3, FOXI2, FSAF1, TM2D1, ARMCX5, DTD1, MEOX1, FADS3, AAMDC, FKTN, FOXO4, SLC35A5, IL33,
KIF26B, MRPL19, FAM174A, EHD4, WDR70, DNAJC9, LMX1A, SPDYA, TMEM139, VPS41, BRICD5, KAT5, PRKAA1, LOC100132146, SMIM23, LSP1, GPBP1L1, AK3, NUDT18, FGL1, MVD, KRT73, GFUS, PDZK1, SZT2,
CLCA4, HMGXB3, HOXC6, ALG6, ZNF251, PBRM1, HOXB3, TYR, PINX1, CRPPA, TMT1A, LVRN, RSAD2, WFIKKN1, RAB7B, HSPB6, VPS35L, XPNPEP2, TMCO5A, RHOV, RNF168, ZNF654, PTPRT, PEX11A, NYNRIN,
VRTN, TBX15, TBC1D15, PAX7, DESI2, PGAP3, VWC2L, TAS2R38, HMGA1, TGFBR3, SIGLEC9, USP35, CCT6A, CENPI, H3C8, GGN, NMRAL1, PPP2R3C, SMG8, IFT52, INTS11, WNT16, AIMP1, SRARP, LRRIQ4,
OSTC, NKIRAS2, RUSF1, YWHAZ, KCNA7, ARAP3, P2RX2, RASL12, DDX60, TARM1, IL21, GPR155, CDC5L, FBXO7, TBK1, PLK3, CIMIP2B, ZNRF4, IKBKG, NCOA7, GEMIN5, HJURP, FBXO27, HYAL2, SLC27A2,
COL2A1, MRM3, DYTN, SLX4, TYW3, CIB4, PIGB, PRSS42P, CDC42BPB, ATP6V0B, PYGO2, MTOR, DHDDS, PTGDR2, CDKN2D, BPIFA3, WNT4, TMEM252, HAO1, MRPS6, CCDC43, CCR2, HOXB5, ATP2C2, SPO11,
LOC100505478, ZBTB1, GHR, PPP2R1B, PIGZ, SHE, TNFSF14, MIXL1, HELB, PHOX2A, JAK3, EIF2AK1, USP33, ART5, MKRN3, CEP164, LEPROTL1, TSSK4, JAG2, MID1, FECH, BCAS3, PAK4, DUT, SYCP3,
PLAC8, LEPROT, C16orf86, KCNA10, RWDD3, PCSK7, BLMH, ZNHIT1, CMPK2, TMC4, ASB11, SLC39A6, SLC34A1, LIN52, METTL15, PUS7, UPF3A, RAI1, PRLHR, TFEC, MAP4K4, LHFPL3, ETV3, ZNF329, MUL1,
TFAP2D, EIF5, TLCD3A, C4orf50, SLIRP, TTC34, TAAR2, C1orf52, GALC, MYPOP, ERI2, PLAA, VSIG10L, ZNF513, EIF3F, MFSD2B, SH2D1B, TYMS, VIP, DNTTIP2, RABGAP1, NAT1, NCKIPSD, EIF3D, ACP1,
KARS1, NRG3, ZNF579, LCMT2, APOL6, RNF6, IRX1, RTL8C, GK5, DDX11, HIF1A, A4GALT, JAGN1, LY75, SPDL1, FAM181B, CAPN3, THAP12, COPG2, GPR157, TAB1, GORASP2, LRRC34, UBXN7, BEND3,
NAA25, COG3, GGT6, RAB23, GCK, TMEM192, PRKD1, TUFM, HDHD2, GLT1D1, PEX11B, NDUFA6, PPP2R5E, CYSLTR1, LCOR, SLC25A36, PRSS21, KCNS3, TGM5, PRRX2, PIKFYVE, DRAXIN, KLHL25, ABCC8, RND1,
MEFV, KLHL12, SYMPK, GRK2, RGN, OAS3, TTC21B, ADGRF1, LIMK2, SCARB1, TINAG, ESF1, NOD2, TPCN2, ARHGEF1, ADAMTSL4, FAM170B, CREB3L2, GHSR, CLRN1, ECM1, TMEM43, USP8, TRMT10A, FANCA,
ERAS, LRRC58, BICDL1, EIF1B, MOCS2, TMEM225, GIMAP8, CCM2, PSMD11, NEURL1B, SLC25A25, SLC26A6, STIL, EXOSC1, UFC1, PLCD1, PRR18, VDAC3, NME2, ARHGEF12, TRIOBP, IMP3, DPP9, SYN1, CCDC178,
SNRPD3, HOXB2, FBXO11, SLC30A5, PHF6, ZNF208, ABCC9, PIGQ, DCUN1D4, KPLCE, C12orf43, FBXO31, LASP1, GHRH, TMEM171, DDR1, KRT35, EPPK1, RAB3A, RARA, FOLR2, NOX1, NPVF, CASP8AP2, XRN1,
NPR3, FAIM2, CHRNA7, ADSS2, INO80D, C10orf71, DMAC2L, PRKDC, RGSL1, ZFP2, HABP4, PTH2R, DIPK1A, PRG3, PAX1, MLLT11, LRRC73, LMNB1, ZNF704, CRLS1, SLC34A2, ZBTB40, MSH6, TYMP, RPL37A,
SLC35B3, SLC39A9, ITPKB, SIK3, LY6G6D, CEP57, ZW10, TCF19, GALNT12, ZFAND2B, UBQLN1, FAM199X, FOXD2, BMPR2, CDK10, CD80, SLC2A4, ADGRV1, CCR6, HOXC5, SERPINA3, TRAF3, GUCY1A2, EI24, GLB1L3,
CHM, C2, PKNOX1, PRKCA, CELA1, RANBP17, TRPV1, TIMCC, PAPSS1, PAM16, INA, KYAT3, PSMD7, ASB2, UNCX, GTF3C6, PFKFB3, EMC8, NFATC2IP, PLEKHS1, NDUFB8, THTPA, RIGI, SLC23A3, LMOD3,
FARSB, LLGL1, DENR, TMEM208, HUS1B, RPUSD4, DRG1, STOX1, CR1L, YIPF7, MIEF1, EPHB2, TAPBP, MREG, UROS, AQP11, ANKLE1, PLEKHN1, TMED5, PAX8, EDEM1, CCDC154, TMEM62, AGR2, UBE2N,
SUPT16H, XIAP, MAFG, PARN, GPATCH2L, TULP4, GNE, PSMA7, UAP1, HOXC4, INSC, ADORA3, OARD1, BPNT2, MGME1, BRCA2, SPRR1A, ZBBX, MGAM, PSEN1, ADAMTS17, POU2AF3, TUBB1, PLA2G4D, PATJ,
PSMC6, S100A4, SIM1, DCUN1D1, FBXL17, TPD52L2, CLEC12B, NAE1, PDE8A, TFRC, DMXL1, PDPN, MAVS, CBY3, AGBL1, FASTKD1, TANGO6, SPACA7, PTPN9, SOX13, PIGX, KMT2A, DOK4, KCP, NRF1,
MBD3L1, KXD1, SLC25A10, TRIP6, RDH10, ADGRE1, PIP5KL1, ERVFRD-1, BRDT, PREP, ST3GAL3, NUDCD1, RGS10, SMG6, ERMARD, IHH, PFN4, NAIF1, RASSF5, ZNF319, DENND2C, ATP4A, NDUFC1, CSGALNACT2, NARS1,
CENPP, FLOT2, TECR, DEXI, BBX, USP18, SLC25A40, MRPS7, PPHLN1, PTPRM, FST, PRKAR2A, MYF5, CCDC47, DGCR2, C12orf60, MSTN, ZNF707, MOV10L1, HAUS1, SNX3, C1QL4, LIPI, PTCD2, MMRN2,
SMCO1, SLC1A7, NKPD1, HOXA2, BBC3, VGF, ADAM9, UBL3, CCDC159, VASH2, MTF2, VSIG1, AIF1, DPY19L2, TTC9C, TRAF2, PSMD1, USP49, SLC35B4, LINGO4, LRRCC1, SNAP47, HGH1, PARG, UBA7,
CABP4, ZNF341, IL12RB1, GALNT4, PRPSAP2, KCNA3, HACD1, METTL24, APOA5, BRAT1, TNFRSF10A, RRM2B, CHCHD4, CPN2, SELENOV, URGCP, NAP1L2, VEGFD, ACHE, DPEP3, IGDCC4, ATXN1, RAF1, NDUFS8, CYP26B1,
PRPS1L1, IQCH, ZNF326, MRPL51, ENY2, SLC2A6, SNX19, NEURL2, BCAR1, MDP1, PLXNA3, USPL1, RBPJL, WDR35, SLC18A3, PAIP2, ZFTRAF1, TSHB, SNRPN, MTF1, ELP3, SH3GL1, RBM41, PGCKA1, NSDHL,
LRRD1, BORCS8, NT5DC1, MYL1, S1PR4, MSH5, RAG1, RMDN3, NDUFAF7, NAPEPLD, CCDC134, TIMM23, PKD1L3, DDX27, TMEM39A, TRAPPC11, POLR1B, TMEM216, BICC1, WNT10B, GREB1L, PLEKHM3, TCERG1L, CXCL2, AURKC,
SLC12A7, RNF157, CNDP1, CYBC1, BMPER, ACBD3, ARL2, PCLAF, ATMIN, HNRNPA2B1, STX11, NDUFA8, CS, STX19, MRPS22, TTC27, AZIN2, ABRAXAS2, EML1, THEM4, LIPT2, GDI2, MSH2, SCAMP3, NLRP10,
TBX6, RCL1, PRR32, GLYAT, SMCO2, TBX21, PAN2, RRAGC, TMEM190, HNRNPF, SST, MIMS1, MTHFD2L, CNTNAP1, AGRN, CACUL1, PGP, OR51S1, ARHGAP35, SSBP3, CCDC174, PKP4, RLIG1, ENAH, CSDE1,
OAT, TOR1AIP1, NEB, MCM9, BRS3, TRIM10, DGLUCY, GAB1, SMARCA2, ZPLD1, LHX4, FZD6, C2CD4A, NR1D1, MISO1, SC5D, PRELID3A, E2F6, GPAT4, PRORP, PIGK, DCK, COPA, RASGRP3, TMED3,
CLEC14A, EAF1, SLAIN1, DPP7, BEAN1, ATG5, CNR2, SYNRG, TMPRSS11F, GPX2, SPMIP10, KIRREL2, MOB4, NFX1, SAR1B, GADD45GIP1, ALDH1A2, SRP68, IQCF5, LRRC8C, WDR12, KLHDC2, LRRC8E, ZCCHC17, SEMA4F,
PLSCR5, TJP3, CRYZ, QRSL1, RBBP5, SPINT4, ANO4, CHRNB3, ARHGEF10, KCNA5, TRIM56, ZMPSTE24, LTA4H, TRIM72, STXBP1, RERE, SLC6A15, EPHB3, CADPS, DNAJB14

Low expression (695):
SGCE, FAM180A, AUP1, CLPS, KMT5B, B3GNT3, KANSL1, SCYL3, C1orf54, VMAC, ST6GAL2, SERPINA1, NDUFAF3, ATAD1, AGXT, PRKRIP1, WIPF1, USP24, NME7, VPS45, TMC8, ALAS1, LIPN, HOXC10, AMMECR1L,
MMP12, TRAM1, ASPH, SDHC, UBE2I, CILK1, PIK3R6, HOOK2, CPLX4, LPO, DNAJC4, GAMT, ENOX1, MED29, EGFL7, COMMD3, CNOT6L, LZTR1, CA4, AIRIM, STAT6, SNRNP25, DARS2, SLC15A2, CLCA1,
TOM1, ST8SIA6, DENND1C, RPL11, ARSK, APOLD1, MCRIP1, GLB1L2, FAM20B, RNFT1, EBP, LRRC42, GFOD1, EXOSC7, CCNG1, UBE2T, FBLIM1, GCA, THYN1, PRR14, DOLPP1, ZMYND11, CTNND1, PAPSS2, KRAS,
NPEPPS, SSR3, ITM2B, DGKG, NCK2, TAFA3, ZNF717, ST18, KDM5B, LXN, C17orf58, F2RL1, ALDH6A1, EEF1G, API5, TAOK1, C11orf24, CDC42EP1, MTERF4, TMBIM6, SIKE1, CYBB, ZNF346, F3, UBL7,
RCN3, INPP1, ZFPM2, FLCN, ABRAXAS1, VPS52, MRPS16, TRAFD1, HSF5, TMEM71, FKBP1A, CERT1, SAXO5, NUP42, PLCL2, KLHL3, MAD2L1BP, LRRC3B, TMEM154, RNF24, TYROBP, IGSF3, UHRF1, REEP3, HSD17B4,
RMI1, EMP3, RPE, MCUR1, SNRNP35, KMT5C, NXT1, DCAKD, TERT, HYAL3, MYO5C, FANCB, MPG, SH3RF2, MAST3, WFIKKN2, ZMAT5, PLEKHG6, SMIM24, KLF15, ZNF473, GATA5, PHPT1, RPL22, SH3YL1,
KDM3A, SYTL4, RYR1, NUDC, FLAD1, SLC26A11, UBE2H, EPB41L2, SCAMP4, EXOC3, ZSWIM1, EMSY, TAGAP, ACADVL, NUP88, NAGPA, EBI3, CHMP7, CHCHD6, GAPVD1, SUCO, ANKRD23, NABP2, CD79A, PLA2G2F,
HBS1L, RGS7BP, RASSF9, MMADHC, CHRDL1, RREB1, RPL27, XPO1, MYADML2, TMT1B, OR52I2, C11orf68, NFIX, FIRRM, HMGCS2, TEX13A, HOATZ, DNAI4, GNB1, UNC45A, SLC38A5, FCGR2A, KIAA1191, PHLDA1, PARVG,
IL2RA, SHTN1, IVNS1ABP, SPCS1, ADH1C, ZIC2, MRPL33, RPAIN, SAP130, R3HDM2, MPDU1, SACK1G, CA13, PDX1, ZFP42, LACTB2, DHRS7B, IGFBP5, SRSF6, TTYH1, BCO1, SDCCAG8, FMO1, NUCKS1, TPD52,
SULF2, ELL, LTV1, PHF23, HNRNPH1, MAMDC2, MRPS17, PLA2G2E, SENP6, MAU2, EFHB, ATN1, ECT2, CDK5R2, SPP2, NEDD8, VTI1B, MEGF6, FGF5, BTG2, RILPL2, CORT, PLEKHF1, ZCWPW1, MTFR1L,
EFCAB5, KPTN, ROM1, BTBD6, LDHC, KLHL30, PRSS23, WWTR1, SPMAP1, ELMO2, STK4, AMZ2, UNC79, HABP2, AZGP1, LMBR1, ZNF644, PKM, SENP3, TUBGCP5, MTG2, SPATA2, AMACR, ACAD8, DDX39B,
TREM1, RFC1, LRRC40, IL9R, PRR3, PRR12, ETF1, NCAPH, NADSYN1, VPS8, DUSP12, CHRNB2, SKA2, APBA3, TREML1, REXO2, DHRS11, PCOLCE, TMEM174, NEURL3, H2BC18, DCTN5, ANO1, SELL, HSD17B10,
HNRNPDL, ZBTB39, OR1B1, DNAJC17, RPL13, GPR141, EPM2AIP1, LARGE2, DERL2, EPHA5, TNPO2, KRT79, TRAF1, MYLIP, ZFP36L1, EXOC3L4, KCNU1, TMEM132A, SQOR, TOMM6, PADI6, ILK, PCMTD2, NONO, DCTPP1,
SPATS2, SIRT3, HNRNPLL, SLC16A13, BROX, FAT4, AGPAT1, MZB1, FAM110A, ADIPOQ, ZC3H10, CBFA2T3, DCAF12L2, RETSAT, PEX7, TSPYL1, TRPT1, POLK, APIP, ZNF334, SELENOW, CTSA, MACROH2A1, CDK17, MICOS13,
PXDN, CDCA3, NTMT1, RNF8, GAL3ST1, ARHGEF2, SLC22A3, METTL25B, RBM27, CD40, TMEM167B, EIF3B, MMP14, RNF185, RGR, TBC1D13, EDN2, BMP15, NANS, TBC1D10A, SLC17A5, VOPP1, KCTD17, FBXO45, TKTL1,
SCLY, NOL4L, IK, CFAP95, RNPC3, TMED7, PTRH1, MELTF, RCC1, IRX4, NR3C1, FERMT1, RNF122, FAM178B, SUPT4H1, LLGL2, XCR1, SLC25A42, SELPLG, BNIP2, LIMA1, HACL2, CPPED1, SPEF1, COL22A1,
RRP7A, SRPX2, DDX41, EIF3M, STAMBP, MED7, GAST, NARS2, METTL8, ZNF436, PLPPR5, MED25, KCNMB2, MEP1A, PLA2G15, RNASEK, MRPL36, KCNK16, SMTNL1, SUZ12, EDF1, FNDC9, MADD, QRFP, CD53,
PAFAH1B2, TUBG2, DERL1, REEP2, ARHGAP20, WDR83, LRRC56, RAC1, DENND1A, NAB1, ANAPC16, NXPH3, DNASE1L3, POP1, POLR2D, DDX24, AP3M2, PLAC1, CYP3A5, CSTF3, OR52B2, AREG, KDELR1, CST9L, RHOD,
SYS1, WIPI1, BHLHA15, PES1, BTF3L4, PECR, CABP5, UPP2, MLLT3, PSMD3, CCNB1, ARAF, CFAP44, HRAS, CNOT10, SLC1A2, INCA1, CRIP3, MPL, EDARADD, SFSWAP, PALM, EPCAM, ZDHHC23, B9D2,
NOC4L, CNNM4, BLK, GNL2, DCLK1, DIS3L2, NOX4, COQ8A, JAZF1, PRPF6, GRXCR1, MACIR, PDC, SOWAHD, GGA1, NREP, TACC3, RTN4, OSBPL3, LYSMD4, SDS, PRPF19, TBC1D22A, RCBTB1, RLN1,
RNASE1, COTL1, CUL2, CHAC2, HACL1, AMBN, TMEM200A, ATF7IP, POLR1G, PRSS45P, VSIG4, PAPOLG, ITGAV, ESYT2, ZFP90, SLC17A9, SAMD5, ATG13, TGS1, FERMT2, LRG1, NCK1, PSD2, PLPP5, SELENOK,
NECAP2, VPS26A, CCNK, RP1L1, FBXW5, PCBP4, ACSS1, ARID1B, TMEM245, CES4A, RIN1, PIWIL2, PARP2, YJU2, MCCC1, PLEKHA4, FASLG, EMC3, METAP2, TMCO6, CPT1B, MDFI, BZW2, GRAP2, NPM3,
OAF, DNAJB11, CNOT9, MUC15, MTMR10, COCH, LMCD1, SDK2, ZNF365, TRIM44, BRMS1L, SND1, ANK3, BPIFB4, CARM1, S100A3, SNRNP70, HMG20A, RTBDN, RS1, SAV1, NEIL3, SNX24, PIP5K1A, E2F1,
CKAP5, SAYSD1, ZFAND6, RAB6A, SERPINA10, UPB1, SEC22A, LBH, STAT5B, METTL16, RAB24, DCAF13, AJUBA, GIN1, INHA, RNF180, P4HB, MICAL2, PPAT, LYRM2, EPYC, TBCK, SNX11, TXNDC2, TRIB2,
RAG2, MAFF, ALDH3A2, MLF2, ALDH18A1, PPM1B, IGF2BP1, RANBP9, CSNK1E, ARHGEF5, LIX1, RNF144B, NDUFS4, RSPH4A, CCDC59, CSTPP1, OR4B1, NSF, MIOS, TBC1D8, LRRK2, GEN1, COG2, TXNRD2, ZNF426,
ECHDC1, WHR1, NFE2, INSIG2, H2BC17, SERPINB4, CXCL12, TNRC18, MTMR9, GPX8, FOXH1, RIPOR2, RGS1, GSTM5, RBM45, ANPEP, SPRED1, LRRC24, IL1RAP, ELAPOR1, MTCL1, IQGAP3, SMAD3, B3GNT7, BKGD,
ISCA1, MYO1B, CCNJ, CASP8, NME6, CTSF, MCFD2, PSPH, NIPAL2, TCP1, TMEM100, INMT, USP51, RARS2, UBP1, TBC1D20, CYC1, PTPRN2, PLEK2, LANCL3, PABIR1, TRIP11, EMCN, RNF169, DCLRE1A,
HOOK1, TEX56P, OR51I1, ARFGAP3, ARHGAP45, EXOSC10, UBE2A, RTN1, LEFTY1, B3GAT1, PHF10, SKI, DHX33, MRPS31, SOBP, PCDHGA6, SLC38A10, BRK1, GMEB1, OSBP
